microRNA set: FGFR2b ligand binding and activation
Species: Homo sapiens
Database: miEAA, miRPathDB Reactome mature

microRNAs (2):
- hsa-miR-4729
- hsa-miR-7109-3p
